Disturbance of skin sensation
Homo sapiens, Enrichr library PheWeb 2019

Set type: genes mapped to variants associated with a trait
Resource: http://pheweb.sph.umich.edu/

Genes (31):
- AC011366.3
- ACSL6 (acyl-CoA synthetase long chain family member 6)
- HSPB1 (heat shock protein family B (small) member 1)
- FAM50B (family with sequence similarity 50 member B)
- GAS1 (growth arrest specific 1)
- TMEM263 (transmembrane protein 263)
- AMTN (amelotin)
- SRRM3 (serine/arginine repetitive matrix 3)
- CTC-432M15.3
- DISP1 (dispatched RND transporter family member 1)
- RYR2 (ryanodine receptor 2)
- ZBTB20 (zinc finger and BTB domain containing 20)
- PRKD1 (protein kinase D1)
- DEFB1 (defensin beta 1)
- MAGI1 (membrane associated guanylate kinase, WW and PDZ domain containing 1)
- POM121L12 (POM121 transmembrane nucleoporin like 12)
- PCDH7 (protocadherin 7)
- TSLIG3A (tRNA splicing ligase complex subunit 3A)
- MRPL39 (mitochondrial ribosomal protein L39)
- GBE1 (1,4-alpha-glucan branching enzyme 1)
- CDH12 (cadherin 12)
- GCFC2 (GC-rich sequence DNA-binding factor 2)
- TRIM2 (tripartite motif containing 2)
- PAPPA (pappalysin 1)
- IPO11 (importin 11)
- CCSER2 (coiled-coil serine rich protein 2)
- RAPGEF6 (Rap guanine nucleotide exchange factor 6)
- PIK3C3 (phosphatidylinositol 3-kinase catalytic subunit type 3)
- SLC35F3 (solute carrier family 35 member F3)
- YWHAG (tyrosine 3-monooxygenase/tryptophan 5-monooxygenase activation protein gamma)
- NUP35 (nucleoporin 35)
